GO Biological Process Annotations 2023
Organism: Homo sapiens
Source: Harmonizome
curated annotations of genes with biological processes

AOAH (lipopolysaccharide metabolic process; The chemical reactions and pathways involving lipopolysaccharides, any of a group of related, structurally complex components of the outer membrane of Gram-negative bacteria. Lipopolysaccharides consist three covalently linked regions, lipid A, core oligosaccharide, and an O side chain. Lipid A is responsible for the toxicity of the lipopolysaccharide. (Gene Ontology, GO_0008653))
BATF, GATA3, IL4, KMT2A, MEN1, MYB (T-helper 2 cell differentiation; The process in which a relatively unspecialized T cell acquires specialized features of a T-helper 2 (Th2) cell. A Th2 cell is a CD4-positive, alpha-beta T cell that has the phenotype GATA-3-positive and produces interleukin-4. (Gene Ontology, GO_0045064))
SLC24A4 (cone photoresponse recovery)
PROX1 (lens placode formation; The initial developmental process that will lead to the formation of an eye. (Gene Ontology, GO_0001743))
NF2, SOX8 (regulation of gliogenesis; Any process that modulates the frequency, rate or extent of gliogenesis, the formation of mature glia. (Gene Ontology, GO_0014013))
FOXF1 (embryonic ectodermal digestive tract morphogenesis; The process, occurring during the embryonic phase, by which the anatomical structures of the ectodermal digestive tract are generated and organized. (Gene Ontology, GO_0048613))
FGF3, FGF8 (regulation of cardiac muscle tissue development; Any process that modulates the frequency, rate or extent of cardiac muscle tissue development. (Gene Ontology, GO_0055024))
VCP (positive regulation of Lys63-specific deubiquitinase activity; Any process that activates or increases the frequency, rate or extent of Lys63-specific deubiquitinase activity. (Gene Ontology, GO_1903007))
DLGAP2, DRD2, KIF1B, PTEN (neuron-neuron synaptic transmission; The process of communication from a neuron to another neuron across a synapse. (Gene Ontology, GO_0007270))
CTPS1, CTPS2, PRPS1, SLC4A7, UMPS (pyrimidine-containing compound biosynthetic process; The chemical reactions and pathways resulting in the formation of a pyrimidine-containing compound, i.e. any compound that contains pyrimidine or a formal derivative thereof. (Gene Ontology, GO_0072528))
DHDH (D-xylose catabolic process; The chemical reactions and pathways resulting in the breakdown of D-xylose, a naturally occurring plant polysaccharide. (Gene Ontology, GO_0042843))
DUT, TYMS (dTMP metabolic process; The chemical reactions and pathways involving dTMP, deoxyribosylthymine monophosphate (2'-deoxyribosylthymine 5'-phosphate). (Gene Ontology, GO_0046073))
SLC15A2 (dipeptide transport; The directed movement of a dipeptide, a combination of two amino acids by means of a peptide (-CO-NH-) link, into, out of or within a cell, or between cells, by means of some agent such as a transporter or pore. (Gene Ontology, GO_0042938))
NOS1, NOS2, S100A8, S100A9 (protein nitrosylation; The covalent addition of a nitric oxide group to an amino acid within a protein. (Gene Ontology, GO_0017014))
EXTL3, REG3A (regulation of detection of glucose; Any process that modulates the frequency, rate or extent of detection of glucose. (Gene Ontology, GO_2000970))
ARHGEF15, NEUROD2 (negative regulation of synapse maturation; Any process that stops, prevents or reduces the frequency, rate or extent of synapse maturation. (Gene Ontology, GO_2000297))
KIF3B, NDE1, NDEL1, NUP62 (mitotic centrosome separation; Separation of duplicated centrosome components at the beginning of mitosis. The centriole pair within each centrosome becomes part of a separate microtubule organizing center that nucleates a radial array of microtubules called an aster. The two asters move to opposite sides of the nucleus to form the two poles of the mitotic spindle. (Gene Ontology, GO_0007100))
SETMAR, SMARCB1, THAP9 (DNA integration; The process in which a segment of DNA is incorporated into another, usually larger, DNA molecule such as a chromosome. (Gene Ontology, GO_0015074))
SEMA3C (cardiac endothelial to mesenchymal transition)
UBE4B (granzyme-mediated apoptotic signaling pathway; A series of molecular signals induced by granzymes which triggers the apoptotic death of a cell. The pathway starts with reception of a granzyme signal, and ends when the execution phase of apoptosis is triggered. Granzymes are serine proteases that are secreted by cytotoxic T cells and natural killer cells to induce apoptosis in target cells. (Gene Ontology, GO_0008626))
CYBRD1, SLC11A2, SLC39A14, SLC39A8, TFR2 (iron import into cell; A process in which iron is solubilized and transported into a cell. (Gene Ontology, GO_0033212))
PARK7 (methylglyoxal catabolic process; The chemical reactions and pathways resulting in the breakdown of methylglyoxal, CH3-CO-CHO, the aldehyde of pyruvic acid. (Gene Ontology, GO_0051596))
KCNB1, STX1A (positive regulation of norepinephrine secretion; Any process that increases the frequency, rate or extent of the regulated release of norepinephrine. (Gene Ontology, GO_0010701))
GUCY1A1, GUCY1B1, INS, KCNC2 (nitric oxide-cGMP-mediated signaling pathway; Any intracellular signal transduction in which the signal is passed on within the cell by nitric oxide (NO) activating soluble guanylyl cyclase (sGC). Includes synthesis of nitric oxide, guanylyl cyclase activity, and downstream effectors that further transmit the signal within the cell following activation by cGMP. (Gene Ontology, GO_0038060))
JMJD6 (peptidyl-lysine hydroxylation to 5-hydroxy-L-lysine; The hydroxylation of peptidyl-lysine to peptidyl-5-hydroxy-L-lysine. (Gene Ontology, GO_0018395))
FLT3, LIG4, SOX4 (pro-B cell differentiation; The process in which a precursor cell type acquires the specialized features of a pro-B cell. Pro-B cells are the earliest stage of the B cell lineage and undergo heavy chain D and J gene rearrangements, although they are not fully committed. (Gene Ontology, GO_0002328))
ELAC1 (tRNA 3'-trailer cleavage; Cleavage of the 3'-end of the pre-tRNA as part of the process of generating the mature 3'-end of the tRNA; may involve endonucleolytic or exonucleolytic cleavage, or both. (Gene Ontology, GO_0042779))
CLDN3, LSR, MFSD2A, MXRA8 (establishment of blood-brain barrier; Establishment of the barrier between the blood and the brain. The cells in the brain are packed tightly together preventing the passage of most molecules from the blood into the brain. Only lipid soluble molecules or those that are actively transported can pass through the blood-brain barrier. (Gene Ontology, GO_0060856))
BCO1 (vitamin A biosynthetic process; The chemical reactions and pathways resulting in the formation of any of the vitamin A compounds, retinol, retinal (retinaldehyde) and retinoic acid. Animals cannot synthesize vitamin A de novo, but form it through oxidative cleavage of carotenoids. (Gene Ontology, GO_0035238))
SLC2A1, SLC2A10, SLC2A3, SLC5A1, SLC5A2 (glucose import across plasma membrane)
